Organism: Rattus norvegicus
Source: Rat Genome Database disease ontology annotations
Evidence codes: ISO sequence orthology

Genes annotated directly (2):
- Plagl1 (PLAG1 like zinc finger 1): ISO from CTD
- Zfp57 (zinc finger protein 57): ISO from CTD; ISO from OMIM; ISO from ClinVar PMID:17576681

Disease: transient neonatal diabetes mellitus 1
A transient neonatal diabetes mellitus that has material basis in overexpression of the paternal allele of the imprinted locus at chromosome 6q24, which contains only 2 expressed genes, PLAGL1 and HYMAI.
Identifier: DOID:0061173
Synonyms: 6q24-related diabetes mellitus; 6q24-related transient neonatal diabetes mellitus; 6q24-Tndm; TNDM1; TNDM type 1
Parent terms: is a transient neonatal diabetes mellitus
